Organism: Homo sapiens
Source: miEAA, miRTarBase mature

microRNAs (27):
hsa-miR-125a-3p, hsa-miR-128-3p, hsa-miR-148a-3p, hsa-miR-148b-3p, hsa-miR-150-5p, hsa-miR-152-3p, hsa-miR-186-3p, hsa-miR-24-3p, hsa-miR-3692-5p, hsa-miR-378a-5p, hsa-miR-3927-5p, hsa-miR-3934-5p, hsa-miR-4437, hsa-miR-4686, hsa-miR-4757-5p, hsa-miR-6071, hsa-miR-640, hsa-miR-6508-5p, hsa-miR-6744-3p, hsa-miR-6778-3p, hsa-miR-6790-3p, hsa-miR-6821-3p, hsa-miR-6845-3p, hsa-miR-6878-3p, hsa-miR-764,
hsa-miR-8067, hsa-miR-93-3p

microRNA set: YPEL1
